Organism: Rattus norvegicus
Source: Rat Genome Database disease ontology annotations
Evidence codes: ISO sequence orthology

Genes annotated directly (2):
- Mmp2 (matrix metallopeptidase 2): ISO from OMIM; ISO from CTD PMID:17400654; ISO from ClinVar PMID:17576681
- Lpcat2 (lysophosphatidylcholine acyltransferase 2): ISO from ClinVar

Further genes annotated to more specific terms (1):
- Mafb (MAF bZIP transcription factor B)

Disease: Osteolysis Hereditary Multicentric
Identifier: DOID:9006569
Synonyms: Al-Aqeel Sewairi syndrome; MMP2-RELATED CONDITION; MMP2-RELATED DISORDERS; MONA; Multicentric Osteolysis, Nodulosis, and Arthropathy; MULTICENTRIC OSTEOLYSIS-NODULOSIS-ARTHROPATHY (MONA) SPECTRUM DISORDERS
Parent terms: is a Osteolysis
Child terms with annotated genes: multicentric carpotarsal osteolysis syndrome (1)
